R3AL
Caenorhabditis elegans, Alliance of Genome Resources curated wild-type expression

Post-embryonic cell of pedigree V6L.papppaaa, male sensory rays, neuron, striated rootlet.

Identifier: WBbt:0004036
Synonyms: V6L.papppaaa
Parent terms: is a post-embryonic cell; is a R3A; part of ray 3 left

Genes expressed here (27):
- eat-20 (Abnormal pharyngeal pumping eat-20): (Nematoda Life Stage, immunohistochemistry) PMID:10655217
- cho-1 (High-affinity choline transporter 1): (Nematoda Life Stage, in situ reporter) PMID:26705699
- arl-6 (ADP-ribosylation factor-like protein 6): (Nematoda Life Stage, in situ reporter) PMID:15314642
- osm-12 (BBSome complex member bbs-7): (Nematoda Life Stage, in situ reporter) PMID:14520415
- ldb-1 (LIM domain-binding protein 1;LIM interaction domain-containing protein): (Nematoda Life Stage, in situ reporter) PMID:10993673
- mec-6 (Mechanosensory abnormality protein 6): (Nematoda Life Stage, in situ reporter) PMID:12478294
- ceh-13 (Homeobox protein ceh-13): (Nematoda Life Stage, in situ reporter) PMID:12812794
- bbs-5 (BBSome complex member bbs-5): (Nematoda Life Stage, in situ reporter) PMID:15137946
- bbs-8 (Tetratricopeptide repeat protein 8): (Nematoda Life Stage, in situ reporter) PMID:14520415
- che-2 (WD_REPEATS_REGION domain-containing protein): (Nematoda Life Stage, in situ reporter) PMID:10518500
- mab-20 (Semaphorin-2A): (Nematoda Life Stage, in situ reporter) PMID:10648234
- mab-23 (DM domain-containing protein mab-23): (Nematoda Life Stage, in situ reporter) PMID:12231628
- unc-17 (Vesicular acetylcholine transporter unc-17): (Nematoda Life Stage, in situ reporter) PMID:26705699
- ins-2 (putative insulin-like peptide beta-type 2): (Nematoda Life Stage, in situ reporter) PMID:11274053
- osm-5 (Intraflagellar transport protein 88 homolog): (Nematoda Life Stage, immunohistochemistry) PMID:11290289; (Nematoda Life Stage, in situ reporter) PMID:11290289
- gly-2 (Alpha-1,6-mannosylglycoprotein 6-beta-N-acetylglucosaminyltransferase): (Nematoda Life Stage, in situ reporter) PMID:11937505
- sop-3 (Mediator complex subunit 1;Mediator of RNA polymerase II transcription subunit 1.1): (Nematoda Life Stage, in situ reporter) PMID:11171401
- pkd-2 (Polycystin-2): (Nematoda Life Stage, in situ reporter) PMID:18261976; (Nematoda Life Stage, in situ reporter) PMID:11553327; 2 more
- dmd-3 (Doublesex- and mab-3-related transcription factor dmd-3): (Nematoda Life Stage, in situ reporter) PMID:18550714
- unc-130 (Forkhead box protein unc-130): (Nematoda Life Stage, in situ reporter) PMID:11018016
- bbs-2 (BBSome complex member bbs-2): (Nematoda Life Stage, in situ reporter) PMID:14520415
- arl-13 (ADP-ribosylation factor-like protein 13B): (Nematoda Life Stage, in situ reporter) PMID:15314642
- mab-21 (Protein male abnormal 21): (Nematoda Life Stage, in situ reporter) PMID:11500979
- che-13 (Intraflagellar transport protein che-13): (Nematoda Life Stage, in situ reporter) PMID:12651157
- lov-1 (Location of vulva defective 1): (Nematoda Life Stage, in situ reporter) PMID:10517638
- mab-3 (Protein male abnormal 3): (Nematoda Life Stage, in situ reporter) PMID:11003845
- bbs-1 (BBSome complex member BBS1): (Nematoda Life Stage, in situ reporter) PMID:14520415
